microRNA set: NONHSAG000594
Species: Homo sapiens
Database: miEAA, NPInter mature

microRNAs (4):
- hsa-miR-138-2-3p
- hsa-miR-3139
- hsa-miR-668-3p
- hsa-miR-708-3p
